Immune cells, Lung
Rattus norvegicus, singleCellBase

Papers: Single-cell connectomic analysis of adult mammalian lungs
Tissue: Lung

Markers, PMID 31840053 (24):
- Bank1 (B-cell scaffold protein with ankyrin repeats 1)
- C1qb (complement C1q B chain)
- Ccl17 (C-C motif chemokine ligand 17)
- Cd14 (CD14 molecule)
- Cd3e (CD3 epsilon subunit of T-cell receptor complex)
- Cd3g (CD3 gamma subunit of T-cell receptor complex)
- Cd68 (Cd68 molecule)
- Cd79a (CD79a molecule)
- Cd86 (CD86 molecule)
- Cd8a (CD8 subunit alpha)
- Ebf1 (EBF transcription factor 1)
- Gata3 (GATA binding protein 3)
- Il18 (interleukin 18)
- Il1rl1 (interleukin 1 receptor-like 1)
- Jchain (joining chain of multimeric IgA and IgM)
- Klrd1 (killer cell lectin like receptor D1)
- Mrc1 (mannose receptor, C type 1)
- Ms4a1 (membrane spanning 4-domains A1)
- Naaa (N-acylethanolamine acid amidase)
- Nkg7 (natural killer cell granule protein 7)
- Pf4 (platelet factor 4)
- S100a8 (S100 calcium binding protein A8)
- S100a9 (S100 calcium binding protein A9)
- Tpsb2 (tryptase beta 2)
